Transcription factor: SALL2 (spalt like transcription factor 2)
Species: Homo sapiens
Database: ChEA3 tissue library, all tissues
Content: genes co-expressed with the factor in samples of this tissue

Co-expressed genes (300):
LIN28A, TRIM71, PHC1, RCOR2, LRRN1, SEPHS1, SLC7A3, VRTN, ZSCAN10, DNMT3B, IGF2BP1, CECR2, POU5F1, FZD7, PODXL, IGF2BP3, FGFR1, CLDN6, HNRNPA1, MYH10, NASP, USP44, LIN28B, TEAD2, SEMA6A,
GPC4, ARID3B, C13orf42, CBX2, L1TD1, SMO, FBN3, LRRK1, CYP2S1, VANGL2, HES3, TERF1, CD24, SALL1, HIP1, ZFP42, SMARCC1, AASS, PHC1P1, NLGN4X, SFRP1, LOC102724560, JARID2, ZIC5, ABHD12B,
RBPMS2, PSIP1, TCF7L1, CNMD, HHLA1, SOX2, RCC2, SLC16A1, ANOS1, SINHCAF, ADGRL2, ZNF423, SFRP2, NIPSNAP1, SNRPN, PSAT1, EPHA1, CRIPTO, PRDM14, HMGB3, MSH2, NR6A1, GPR176, ZNF219, CACNG7,
COL26A1, GLI2, IPO5, PAICS, APELA, TRIM24, TUBB, MTA3, AKIRIN1, SALL4, GLDC, UGP2, PHGDH, PTPRS, GREB1L, JADE1, TET1, DPPA4, RAX, PRTG, MDK, PLA2G3, TENT5B, XRCC5, IGF2BP2,
VASH2, NLN, SMARCD1, ILF3, FRAS1, RND2, ZIC2, POLR3G, DPYSL3, ZMYM3, SOX21, ADAMTS7, IL17RD, CBS, LDHB, DBN1, MARCKSL1, AIF1L, NAP1L1, PARP1, CENPV, ZBTB12, BCL9, DLG3, PLEKHG4B,
CACHD1, GULP1, LLGL1, CBX1, SP8, KDM1A, NKAIN1, NPM1, GABRB3, EHMT2, MAD2L2, NUCKS1, LRIG1, CHD7, HSP90AB1, HNRNPA2B1, PIMREG, IGDCC3, HNRNPD, KLHL23, PATZ1, SOX3, TMEM97, CDC25A, FEZF1,
IGFBP2, EFS, NLGN2, LARGE2, KHDRBS1, PLEKHA8, BCAT1, FZD2, SYNGAP1, FOXH1, NANOG, FIGNL2, NONO, PFAS, TDRP, ADGRL1, IGLON5, KIF26A, YWHAE, CBX5, ARMCX2, TUNAR, TENM3, TYRO3, TMEFF1,
GJC1, GRIK5, G3BP2, ZNF618, FOXD3, CTBP2, MEST, ZNF532, SMARCA4, ACVR2B, ZIC3, POU2F1, HMGA1, GLI3, WASF3, ZNF462, WDHD1, RP11-240B13.2, DNMT3A, COL2A1, ADH5, HELLS, RRAS2, ENAH, ZNF589,
CRB2, TIMELESS, EXTL3, NT5DC2, TCF3, QSER1, G3BP1, RP11-49P4.7, CHD4, CCNG1, RPL39L, BUB1B, MEX3A, TRIM28, TMSB15A, PCDH1, SBK1, CIB2, FZD3, SERBP1, SSB, HNRNPC, COL4A6, HNRNPA0, WWC2,
ANKRD18CP, NEO1, HMGA2, TSPAN18, SLC39A10, SALL3, ZNF732, RASL11B, SPINDOC, MFAP2, INPP5F, GYG2, MAGED4B, LMNB1, ZNF48, FAM171A2, FADS2, HACD3, ALDH7A1, MAGI1, CSRP2, HNRNPH3, CCNB1IP1, PAWR, NXN,
SMARCA5, BEND3, SDK2, MACROH2A2, KDM5B, UNG, PRR36, RP11-267J23.4, NINL, LAPTM4B, CA14, PTPRG, GINS1, LRP6, TNRC6A, FGFBP3, TGIF2, KDM2B, RAC3, MCM3, AGPAT4, PKDCC, MDN1, AFDN, HDAC2,
CLN8, RBPMS, PPAT, B4GALNT4, AK4, ADD2, MBTD1, LRP2, NES, GALNT17, RGMA, DPYSL4, SUPT16H, PTOV1, LRAT, SLC25A13, DEPDC1B, ACAT2, CBLN1, CENPH, PRDX2, WSCD1, PRMT1, CARHSP1, SFPQ
